Organism: Homo sapiens
Source: EHMN, ConsensusPathDB

Genes (36):
GALNT15, GALNT12, GALNT6, B3GNT6, GALNT9, GALNT13, COPE, COPG2, GCNT3, COPB1, COPA, GALNT2, GALNT1, GALNT3, GALNT11, GALNT17, POC1B-GALNT4, GALNT4, GALNT5, COPG1, GALNT7, ST3GAL2, ST3GAL1, SLC35A2, ARCN1,
GALNT18, ST3GAL4, SLC35D2, COPB2, ST6GALNAC1, GALNT8, GCNT1, GALNT14, GALNT16, GALNT10, SLC35D1

Pathway: O-Glycan biosynthesis
